Organism: Homo sapiens
Source: Human Phenotype Ontology gene annotations

Genes with this phenotype in their diseases (28):
- ASAH1 (N-acylsphingosine amidohydrolase 1): Farber lipogranulomatosis (OMIM:228000, 1/1)
- BRAF (B-Raf proto-oncogene, serine/threonine kinase): cardiofaciocutaneous syndrome 1 (OMIM:115150)
- COL1A2 (collagen type I alpha 2 chain): Ehlers-Danlos syndrome, arthrochalasia type, 2 (OMIM:617821)
- COL5A1 (collagen type V alpha 1 chain): Ehlers-Danlos syndrome, classic type, 1 (OMIM:130000)
- FBN1 (fibrillin 1): progeroid and marfanoid aspect-lipodystrophy syndrome (OMIM:616914, 1/1)
- FGD1 (FYVE, RhoGEF and PH domain containing 1): Aarskog-Scott syndrome, X-linked (OMIM:305400, 3/12)
- GNB2 (G protein subunit beta 2): neurodevelopmental disorder with hypotonia and dysmorphic facies (OMIM:619503, 1/1)
- GORAB (golgin, RAB6 interacting): geroderma osteodysplasticum (OMIM:231070, 8/8)
- HDAC4 (histone deacetylase 4): neurodevelopmental disorder with central hypotonia and dysmorphic facies (OMIM:619797, 3/4)
- HRAS (HRas proto-oncogene, GTPase): Costello syndrome (OMIM:218040)
- IFITM5 (interferon induced transmembrane protein 5): osteogenesis imperfecta type 5 (OMIM:610967, 3/17)
- KCNH1 (potassium voltage-gated channel subfamily H member 1): Zimmermann-Laband syndrome 1 (OMIM:135500)
- KRAS (KRas proto-oncogene, GTPase): cardiofaciocutaneous syndrome 1 (OMIM:115150)
- MAP2K1 (mitogen-activated protein kinase kinase 1): cardiofaciocutaneous syndrome 1 (OMIM:115150)
- MAP2K2 (mitogen-activated protein kinase kinase 2): cardiofaciocutaneous syndrome 1 (OMIM:115150)
- MED12 (mediator complex subunit 12): intellectual developmental disorder, X-linked, syndromic, Lujan-Fryns type (OMIM:309520, 2/4)
- NFASC (neurofascin): neurodevelopmental disorder with central and peripheral motor dysfunction (OMIM:618356, 1/1)
- OTUD6B (OTU deubiquitinase 6B): Early-onset seizures-distal limb anomalies-facial dysmorphism-global developmental delay syndrome (ORPHA:505237, frequent)
- PIGG (phosphatidylinositol glycan anchor biosynthesis class G (EMM blood group)): Early-onset epilepsy-intellectual disability-brain anomalies syndrome (ORPHA:488635, occasional)
- PKDCC (protein kinase domain containing, cytoplasmic): rhizomelic limb shortening with dysmorphic features (OMIM:618821, 1/2)
- PLAA (phospholipase A2 activating protein): PLAA-associated neurodevelopmental disorder (ORPHA:521426, frequent)
- PRR12 (proline rich 12): neuroocular syndrome 1 (OMIM:619539, 1/3)
- PTDSS1 (phosphatidylserine synthase 1): Lenz-Majewski hyperostotic dwarfism (OMIM:151050)
- RPS6KA3 (ribosomal protein S6 kinase A3): Coffin-Lowry syndrome (OMIM:303600, 1/1)
- SMS (spermine synthase): intellectual developmental disorder, X-linked, syndromic, Snyder-Robinson type (OMIM:309583)
- SP7 (Sp7 transcription factor): osteogenesis imperfecta type 12 (OMIM:613849, 1/1)
- TMCO1 (transmembrane and coiled-coil domains 1): craniofacial dysmorphism, skeletal anomalies, and impaired intellectual development 1 (OMIM:213980, 6/11)
- ZFX (zinc finger protein X-linked): intellectual developmental disorder, X-linked, syndromic 37 (OMIM:301118, 1/18)

Further genes annotated to more specific terms (1):
- LMX1B (LIM homeobox transcription factor 1 beta)

Phenotype: Hyperextensibility of the finger joints
The ability of the finger joints to move beyond their normal range of motion.
Identifier: HP:0001187
Synonyms: Finger joint hyperextensibility; Hyperextensible digits; Hyperextensible finger
Parent terms: is a Finger joint hypermobility
Child terms with annotated genes: Proximal finger joint hyperextensibility (1)
